Organism: Homo sapiens
Source: Enrichr library Rare Diseases GeneRIF Gene Lists
Set type: genes associated with a disease
Resource: https://www.ncbi.nlm.nih.gov/gene/about-generif

Genes (89):
TPM3 GLE1 TRPV4 AUTS2 DYNC1H1 MYH2 FBN1 FBN2 ASAH1 CHKB RAPSN CNTNAP1 POMT2 KLHL40 ADCY6 LMNA CLCN1 COL6A2 UNC80 CHRND ECEL1 CHST14 CCN6 ACTG1 NEB
BICD2 LGI4 VPS33B MYH1 ZMPSTE24 VCP GLDN FKBP10 CHRNG ALG14 NF1 WNT7A TPM2 DNM2 ZBTB42 STRA6 PTRH2 UNC79 KIDINS220 TBX15 CHRNA1 CHRNB1 ERCC6 MYH8 P4HA1
STIM1 DNAJB6 CHST3 COL6A1 HNRNPA2B1 FN1 TNNT3 MEGF10 UBA1 FAM111B FKTN MYH3 DHCR24 SCN4A POMT1 SYNE1 SDC2 MAP3K20 TRIP4 PIGA POMGNT1 NALCN TLN2 TMEM70 COL6A3
KAT6B SCARF2 RYR1 ACTB BRAF CMD1B PLOD2 KLC2 LAMA2 TNNI2 MYBPC1 PIEZO2 COL6A6 GDF6

Gene set: Congenital contractures
